Organism: Mus musculus
Source: Gene Ontology annotations
Aspect: biological process
Evidence codes: IEA electronic annotation; ISO sequence orthology; ISS sequence or structural similarity

Genes annotated directly (3):
- Macrod1 (mono-ADP ribosylhydrolase 1): involved in, ISS; IEA; ISO
- Macrod2 (mono-ADP ribosylhydrolase 2): involved in, ISS; IEA; ISO
- Oard1 (O-acyl-ADP-ribose deacylase 1): involved in, ISS; IEA; ISO

GO term: peptidyl-glutamate ADP-deribosylation
The removal of ADP-ribose from ADP-ribosylglutamate.
Identifier: GO:0140291
Parent terms: is a protein de-ADP-ribosylation
